# CMP biosynthetic process

Organism: Mus musculus
Source: Gene Ontology annotations
Aspect: biological process
Evidence codes: IEA electronic annotation

The chemical reactions and pathways resulting in the formation of CMP, cytidine monophosphate.

Genes annotated directly: involved in, IEA (4):
- Dck (deoxycytidine kinase)
- Uck1 (uridine-cytidine kinase 1)
- Uck2 (uridine-cytidine kinase 2)
- Uckl1 (uridine-cytidine kinase 1-like 1)

Identifier: GO:0009224
Synonyms: CMP anabolism; CMP biosynthesis; CMP formation; CMP synthesis
Parent terms: is a pyrimidine ribonucleoside monophosphate biosynthetic process; is a pyrimidine ribonucleotide biosynthetic process; is a CMP metabolic process
